# PC(16:0/20:0)

Organism: Homo sapiens
Source: Harmonizome dataset HMDB Metabolites of Enzymes
Set type: metabolite
Association: protein-metabolite associations by manual literature curation
Measurement: association by literature curation

Genes (77):
ABCB4, APOA5, ARFGAP1, ATP10A, ATP10B, ATP10D, ATP11A, ATP11B, ATP11C, ATP8A1, ATP8A2, ATP8B1, ATP8B2, ATP8B3, ATP8B4, ATP9A, BDH1, CEPT1, CHKA, CHPT1, CLC, LCAT, LPCAT1, LPCAT2, LPCAT3,
LRAT, LYPLA1, LYPLA2, MOGAT2, PCTP, PCYT1A, PCYT1B, PEBP1, PEBP4, PEMT, PITPNA, PITPNB, PITPNM1, PITPNM2, PITPNM3, PLA2G10, PLA2G12A, PLA2G12B, PLA2G15, PLA2G1B, PLA2G2A, PLA2G2C, PLA2G2D, PLA2G2E, PLA2G2F,
PLA2G3, PLA2G4A, PLA2G4B, PLA2G4C, PLA2G4D, PLA2G4E, PLA2G4F, PLA2G5, PLA2G6, PLB1, PLCD3, PLD1, PLD2, PLD3, PLD4, PLD6, PLSCR1, PLSCR2, PLSCR3, PLSCR4, PLSCR5, PLTP, PNPLA6, PTDSS1, SCGB1A1,
SGMS1, SGMS2

Link: http://www.hmdb.ca/metabolites/HMDB07977
